Organism: Drosophila melanogaster
Source: Alliance of Genome Resources curated wild-type expression

Genes expressed here (2):
- ap (apterous): (embryonic stage 16, in situ reporter) PMID:21179520; (embryonic stage 17, in situ reporter) PMID:21179520; 1 more
- lms (lateral muscles scarcer): (embryonic stage 17, RNA in situ) PMID:21179520; (embryonic stage 15, RNA in situ) PMID:21179520; 1 more

Further genes annotated to more specific terms (1):
Kr

Structure: metathoracic lateral transverse muscle cell
Any muscle cell (FBbt:00005074) that is part of some metathoracic lateral transverse muscle (FBbt:00058406).
Identifier: FBbt:00000575
Synonyms: metathoracic pleural external transverse muscle cell; T3 LT cell
Parent terms: is a lateral transverse muscle cell; is a hypodermal muscle cell of metathorax; part of metathoracic lateral transverse muscle
Child terms with annotated genes: muscle cell of metathoracic lateral transverse muscle 2 (1); muscle cell of metathoracic lateral transverse muscle 4 (1)
